Transcription factor: ATF6 (activating transcription factor 6)
Species: Homo sapiens
Database: TFLink, small- and large-scale evidence

Targets (953):
A2ML1, AAAS, AATF, ABCC3, ABCC5, ABCF1, ABCF2, ABHD18, ABHD2, ABHD5, ACAT2, ACIN1, ACOT7, ACP2, ACTN4, ACTR3, ACTR3C, ACY1, ACYP1, ADGRE2, ADK, ADRM1, AGBL5, AGPAT1, AGR2,
AGTRAP, AHCTF1, AHDC1, AHR, AJUBA, AKAP9, ALG1, ALKBH7, AMN, AMN1, ANAPC5, ANKIB1, ANKRD13C, ANKRD13C-DT, ANLN, AOAH, AP1G2, AP2A1, AP3M1, APAF1, APBB3, APH1A, ARF3, ARFGEF2, ARHGAP11B,
ARHGAP19, ARHGAP26, ARHGAP5, ARID4B, ARK2N, ARL14EP, ARMC6, ARSK, ASB7, ASB8, ASIC1, ASXL1, ATF5, ATP2A2, ATP6V1F, ATP8B3, AZIN1, B3GALNT2, B9D2, BAG1, BAZ1B, BBIP1, BBS4, BCL2L12, BGLAP,
BICRAL, BLM, BLOC1S2, BLOC1S6, BMF, BMP4, BNIP2, BORCS5, BPGM, BRCA1, BRD2, BRD8, BSDC1, BTD, BTNL8, BYSL, C16orf46, C16orf95, C19orf25, C19orf38, C2CD2L, C2CD3, C2orf42, C6orf141, CA5B,
CACNA2D4, CALCOCO1, CALM1, CALM2, CALM3, CALR, CALU, CAPG, CATSPERG, CAV1, CBLL1, CBX5, CBX6, CCDC124, CCDC163, CCDC18, CCNB1IP1, CCNH, CCPG1, CCSER1, CCT2, CCT7, CDC23, CDC42, CDC73,
CDCA4, CDK4, CDK5, CDK5RAP1, CDKL3, CDKN1B, CEMP1, CENPK, CENPN, CENPO, CEP104, CEP350, CERT1, CETN3, CFTR, CHCHD5, CHD4, CHEK1, CHP1, CHPF2, CHTOP, CIB1, CIC, CISD3, CKLF,
CKLF-CMTM1, CLASP1, CLK1, CLN6, CMBL, CMC1, CMC2, CNPY2, COG3, COPA, COPS7A, COQ8B, COX11, COX15, COX6A1, COX7A2L, COX7C, CPSF4, CREBL2, CRIPT, CRTC2, CSNK1G1, CSRNP2, CSRP1, CSTF3,
CTDP1, CTDSPL2, CTR9, CUL3, CUL4B, CUL7, CUTC, CXorf65, CYB561A3, CYB5B, CYCS, CZIB, DAGLB, DAXX, DAZAP2, DCAF12, DCAF8, DCBLD1, DCPS, DCXR, DDB2, DDIT3, DDX1, DDX55, DDX56,
DEDD, DENND4A, DFFB, DGKA, DGKI, DGLUCY, DHDH, DHRS13, DHX29, DLL3, DMAC2, DMXL2, DNAAF19, DNAAF4, DNAI7, DNAJB1, DNAJB12, DNAJB8, DNAJC14, DNAJC2, DNAJC21, DNAJC3, DPAGT1, DPCD, DPP8,
DRC9, DUS2, DXO, E4F1, ECI2, EEA1, EFCAB5, EFHB, EFNA3, EFTUD2, EHBP1, EHD1, EHD4, EHMT2, EIF2AK3, EIF2B1, EIF3G, EIF4ENIF1, EMC9, ENSA, EPB41L2, EPOR, EPS8, ERC1, ERCC5,
ERCC6L2, ERGIC3, ERRFI1, ESRP1, ESRP2, ESYT1, ESYT2, ETF1, ETFA, ETFRF1, EXD1, EYA3, FAABTP, FAF2, FAM133B, FAM187A, FAM220A, FAM234B, FASTKD3, FASTKD4, FBH1, FBXO24, FBXW11, FBXW7, FCHO2,
FCSK, FER, FIS1, FKBP11, FLOT1, FNTB, FOXI1, FSIP1, FUCA1, FUS, G3BP1, G3BP2, GABARAP, GANC, GATA2, GDF11, GDPGP1, GFM1, GGCT, GGPS1, GHDC, GLE1, GLOD4, GLS2, GLT8D1,
GNL1, GPBP1L1, GPI, GPR137C, GPR35, GRHL2, GRHPR, GRK6, GSTA4, GTF2A2, GTF2H3, GTF3C6, GTSE1, H2AC11, H2AC4, H2BC11, H2BC4, H2BC5, H3-3A, H4C1, HACL1, HARS1, HARS2, HAUS2, HDAC9,
HDGFL2, HECTD4, HEXIM2, HIGD2B, HINFP, HMGB1, HMGCL, HMGCR, HNRNPA0, HNRNPA1, HNRNPD, HOOK1, HOXA11, HOXD3, HSD17B12, HSD17B14, HSP90AB1, HSP90B1, HSPA5, HYCC1, HYPK, IFT122, IGF2BP3, IGFL2, IGSF9,
IK, IKBIP, IL23A, IL4I1, IMMT, ING1, ING4, INIP, INO80, INO80C, INPP5F, INPP5J, IPO8, IQGAP2, IRF2, IRF3, IRX3, ISG20L2, ITGB8, ITPKA, ITSN1, IVD, KALRN, KANSL2, KCMF1,
KCNIP2, KCTD14, KCTD7, KDM6B, KHDRBS1, KIAA0232, KIAA0319L, KIF11, KIF20A, KIF21A, KIFC1, KITLG, KIZ, KLC4, KLHDC4, KLHL26, KLHL27, KLHL32, KLRG1, KMT2B, KNL1, KNSTRN, KPTN, KRIT1, KRT18,
LAPTM4A, LDHA, LEKR1, LEMD3, LEO1, LINS1, LITAF, LIX1L, LMNA, LNP1, LOC645967, LPXN, LRBA, LRCH4, LRP10, LRRC46, LRRC57, LTA4H, LTBR, LUC7L2, LYSMD4, MAD1L1, MAFA, MAGI3, MALSU1,
MAN1B1, MAN2C1, MAP3K3, MARS1, MAST1, MATCAP1, MATR3, MAZ, MBD1, MBD4, MBD6, MBLAC2, MBOAT7, MCMBP, MCOLN1, MDM2, MED11, MED20, MED24, MEPCE, MEST, METTL25B, MFNG, MFSD8, MGAT1,
MIOS, MKS1, MLEC, MMAB, MMACHC, MNMIP1, MORF4L1, MORF4L2, MPG, MPHOSPH10, MPZL2, MRM3, MRPL1, MRPL10, MRPL18, MRPL2, MRPL21, MRPL24, MRPL46, MRPS11, MRPS28, MSL1, MSL2, MSMP, MT1X,
MTAP, MTERF1, MTMR2, MTMR4, MTREX, MTRR, MVK, MXI1, MYC, MYCBP, MYG1, MYL6, MYL6B, MYO5B, MYO9A, N4BP2L2, NAA25, NAGK, NAIF1, NARS2, NASP, NAT10, NAXE, NBEAL1, NBR1,
NCAPG2, NCDN, NCOA7, NCSTN, NDUFA2, NDUFA3, NDUFA5, NDUFAF1, NDUFC1, NEU1, NFKBID, NFYA, NLGN1, NME1, NME2, NOL3, NOP10, NOP2, NOSIP, NPM1, NPTN, NR0B2, NR1D1, NR1H3, NR1I2,
NR2F1, NR2F2, NR4A2, NRSN2, NSL1, NUCB1, NUFIP2, NUMA1, NUP153, NUP155, NUP160, NUP54, NUP62, NUTM1, NYAP1, OARD1, ORC2, OSCAR, OXA1L, P4HA1, P4HB, PABIR1, PAFAH1B2, PAGR1, PAIP2,
PAN2, PANK3, PAPLN, PAQR4, PCBP1, PCBP2, PCDH1, PCLAF, PCSK4, PDCD6IP, PDCD7, PDHX, PDIA4, PDX1, PEX39, PHC1, PIERCE2, PIGF, PIGO, PIK3AP1, PILRA, PINX1, PITRM1, PLCB2, PLCD1,
PLEKHA8, PLEKHF2, PLEKHG2, PLEKHG5, PLEKHJ1, PLK4, PLOD3, PLPP6, PLXDC1, PMEL, PNRC2, POC5, POLD1, POLD2, POLDIP3, POLG2, POLK, POLL, POLR1B, POLR2A, POLR3G, POP1, POP7, PPIH, PPIL2,
PPIL4, PPIP5K2, PPP1R11, PPP1R12A, PPP2R3B, PPT2, PPWD1, PRADC1, PRAG1, PRCC, PRDX5, PRIM2, PRMT5, PRPF38B, PRPF40B, PRR12, PRR13, PRR3, PRRG2, PRRT1, PSEN1, PSMA4, PSMA5, PSMC2, PSMC4,
PTBP1, PTCD1, PTGES3, PTMA, PTMS, PTP4A2, PTPN23, PTRHD1, PURA, PYM1, RAB21, RAB30, RAB40B, RAB5A, RAB5B, RABAC1, RABGEF1, RAD51, RAD52, RAG1, RAMAC, RASA1, RBM19, RBM23, RBM28,
RBM39, RBM4, REEP6, RELL1, REXO2, RGMB, RHBDF1, RHOA, RHOF, RIDA, RMND5B, RNF11, RNF145, RNF181, RNF34, RNF43, RNPS1, ROMO1, RPL27A, RPL31, RPL35A, RPL37, RPL5, RPP25, RPS10,
RPS10-NUDT3, RPS14, RPS15, RPS15A, RPS17, RPS19, RPS27L, RPS28, RPS3A, RPS6KA5, RPS9, RRAS, RRP12, RSL24D1, RSRC1, RSRP1, RSU1, RTN3, RTTN, S100A14, SACM1L, SARS2, SART1, SAXO5, SCAF11,
SCAMP1, SCAMP2, SCAMP5, SCAND1, SCFD1, SDAD1, SDHD, SEC11A, SEC23IP, SEC31A, SEC63, SEH1L, SEL1L, SEL1L3, SENP1, SENP8, SEPTIN5, SERF2, SERINC4, SERP1, SERPINB8, SETD5, SF3A2, SF3B6, SFN,
SH2D3C, SH2D6, SHH, SHOC2, SIN3A, SKIC3, SLC15A4, SLC16A6, SLC17A3, SLC22A23, SLC25A25, SLC25A42, SLC26A2, SLC27A5, SLC35A4, SLC35B1, SLC35D2, SLC38A6, SLC3A2, SMAGP, SMARCA5, SMARCC2, SMC6, SMU1, SNAPC5,
SNIP1, SNRPB, SNRPE, SNUPN, SNX1, SOD2, SOX7, SPDL1, SPRED1, SREBF1, SRF, SRFBP1, SRGAP3, SRSF10, SRSF5, SS18, SSBP1, STARD3NL, STARD4, STC2, STEAP2, STIM2, STT3A, STX12, STX18,
STXBP4, SUCLG1, SUGP2, SUMF2, SUPT4H1, SYNCRIP, SYNGAP1, SYNGR4, SYS1, SYS1-DBNDD2, SYVN1, SZT2, TAF15, TAF2, TAF7, TAFA2, TAMM41, TAOK2, TARBP2, TARS2, TATDN3, TBC1D22B, TBC1D23, TBC1D4, TBCA,
TBCC, TBX3, TBX6, TCF12, TCP1, TCTA, TCTN1, TDRKH, TECR, TESMIN, TFCP2, TFG, THAP8, THSD4, THUMPD3, TIA1, TIMELESS, TIMM17A, TIMM44, TJAP1, TK2, TLE3, TLN2, TM9SF1, TMBIM6,
TMCO1, TMED1, TMED5, TMEM120A, TMEM138, TMEM143, TMEM209, TMEM217, TMEM223, TMEM248, TMEM69, TMEM87A, TMEM87B, TMEM91, TMUB2, TNFRSF1A, TNFSF9, TNK2, TNRC6B, TOB2, TOMM22, TOMM40, TOMM70, TOR1AIP1, TPM2,
TPM3, TRAF6, TRIM37, TRIM39, TRIM41, TRIM45, TRIM52, TRIM66, TRIP4, TRMT112, TRMT5, TRMT61B, TROAP, TSEN34, TSFM, TSPAN15, TSPAN31, TSPAN8, TTBK2, TUBA1B, TUT1, TXLNA, TXNDC16, TYMS, TYW1,
UBC, UBE2M, UBE2QL1, UEVLD, UFL1, UGP2, UQCC1, UQCC6, USE1, USO1, USP15, USP22, USP54, USPL1, VDAC2, VEGFA, VILL, VPS13B, VPS33B, WARS2, WASHC5, WBP1, WDR12, WDR20, WDR59,
WDR6, WDR62, WDR74, WDR83, WDR83OS, WHR1, WIPI2, WNK1, WNK4, XBP1, XPO1, XRCC1, XRCC3, YBX3, YOD1, ZBTB37, ZBTB4, ZBTB45, ZC2HC1C, ZC3H10, ZCRB1, ZCWPW1, ZDHHC12, ZFAND2B, ZFP62,
ZFP91, ZFP91-CNTF, ZFYVE19, ZNF146, ZNF180, ZNF219, ZNF280D, ZNF281, ZNF3, ZNF335, ZNF341, ZNF358, ZNF384, ZNF398, ZNF446, ZNF48, ZNF557, ZNF565, ZNF580, ZNF584, ZNF622, ZNF668, ZNF710, ZNF770, ZNF865,
ZNHIT1, ZSWIM7, ZYX
